infantile cerebral and cerebellar atrophy with postnatal progressive microcephaly
Rattus norvegicus, Rat Genome Database disease ontology annotations

A brain disease characterized by cerebral and cerebellar atrophy, postnatal progressive microcephaly and intellectual disability that has material basis in homozygous or compound heterozygous mutation in MED17 on 11q21.

Identifier: DOID:0111262
Synonyms: MED17-RELATED CONDITION; postnatal progressive microcephaly, seizures, and brain atrophy; postnatal progressive microcephaly with seizures and brain atrophy
Parent terms: is a autosomal recessive disease; is a microcephaly; is a visual epilepsy; is a Atrophy; is a brain disease
Evidence codes: ISO sequence orthology

Genes annotated directly (1):
- Med17 (mediator complex subunit 17): ISO from OMIM; ISO from ClinVar PMID:16199547
